GO term: diamine N-acetyltransferase activity
Species: Gallus gallus
Database: Gene Ontology annotations
Description: Catalysis of the reaction: an alkane-alpha,omega-diamine + acetyl-CoA = an N-acetylalkane-alpha,omega-diamine + CoA + H+.
Identifier: GO:0004145
Synonyms: diamine acetyltransferase activity
Parent terms: is a N-acetyltransferase activity
Aspect: molecular function
Evidence codes: IBA biological aspect of ancestor; IEA electronic annotation; ISS sequence or structural similarity

Genes annotated directly (1):
- SAT1 (spermidine/spermine N1-acetyltransferase 1): enables, IEA; ISS; IBA
